# XL228

Organism: Homo sapiens
Source: DGIdb

Targets (7):
- ABL1 (ABL proto-oncogene 1, non-receptor tyrosine kinase): inhibitor; MyCancerGenome, TALC, TdgClinicalTrial
- AURKA (aurora kinase A): inhibitor; TALC, TdgClinicalTrial
- FGFR1 (fibroblast growth factor receptor 1): inhibitor; MyCancerGenome, TALC
- FGFR2 (fibroblast growth factor receptor 2): inhibitor; MyCancerGenome, TALC
- FGFR3 (fibroblast growth factor receptor 3): inhibitor; MyCancerGenome, TALC
- IGF1R (insulin like growth factor 1 receptor): inhibitor; MyCancerGenome, TALC, TdgClinicalTrial
- SRC (SRC proto-oncogene, non-receptor tyrosine kinase): inhibitor; MyCancerGenome, TALC, TdgClinicalTrial
